# Unclassified dna binding domain transcription factors (DBDTF-U)

Organism: Drosophila melanogaster
Source: FlyBase gene groups

Members (36):
- brk (brinker)
- bun (bunched)
- Camta (Calmodulin-binding transcription activator)
- CG11970 (uncharacterized protein)
- CG12659 (uncharacterized protein)
- CG15011 (uncharacterized protein)
- CG32772 (uncharacterized protein)
- CG9727 (uncharacterized protein)
- D1 (D1 chromosomal protein)
- dac (dachshund)
- Deaf1 (Deformed epidermal autoregulatory factor-1)
- E(bx) (Enhancer of bithorax)
- elB (elbow B)
- ewg (erect wing)
- fs(1)h (female sterile (1) homeotic)
- fuss (fussel)
- gem (gemini)
- grh (grainy head)
- Hsf (Heat shock factor)
- insv (insensitive)
- lilli (lilliputian)
- Mabi (Mabiki)
- Mrtf (Myocardin-related transcription factor)
- NC2alpha (Negative Cofactor 2alpha)
- NC2beta (Negative Cofactor 2beta)
- p53 (p53)
- Rfx (Rfx)
- row (relative of woc)
- Snoo (Sno oncogene)
- Stat92E (Signal-transducer and activator of transcription protein at 92E)
- stc (shuttle craft)
- Su(H) (Suppressor of Hairless)
- Tdg (Thymine DNA glycosylase)
- TfAP-2 (Transcription factor AP-2)
- woc (without children)
- z (zeste)

Identifier: FBgg0000774
Parent terms: subgroup of Transcription factors (TFS)
